Organism: Homo sapiens
Source: ChEA3 tissue library, lung
Content: genes co-expressed with the factor in samples of this tissue

Co-expressed genes (300):
CASP8AP2 ROCK1 ZNF267 PPP1R2 PDXDC2P BMS1P4 YTHDF3 PTEN KIAA0040 ZNF512 PARGP1 XXBAC-BPG181B23.6 CTC-527H23.1 RP11-23J9.7 TAS2R12P ZNF518A AC007283.4 TRGV1 ZFP90 ANTXRLP1 SPOPL OR2A1 SLC71A3P KCNJ13 CH17-385C13.2
PRR13P1 RP11-848G14.2 RP11-113C12.4 MRPL35P3 RP11-403I13.4 PDZK1P1 LAP3 RSU1P3 RP11-353N4.5 COX7BP2 RPL23AP34 HAPSTR1 HMBOX1 RP11-586K12.13 OR2A42 RP11-100G15.12 ZDHHC4P1 ENPP7P5 GPR79P RAB28P5 AC004381.8 FAM238A HMGB3P20 HMGN2P28 PZP2P
RP11-231C14.6 RP11-481L19.2 RP11-481L19.3 RP11-605P22.1 RP11-343C2.9 OR5E1P RP11-84A14.6 RP11-613H2.1 RP11-15B24.3 STRIP1 SIGLEC22P OR52H2P MED28P8 ENPP7P1 RP11-741G21.1 XX-FW81066F1.2 RP13-228J13.10 ADH1A DEFB109B AC007272.3 CLDN34 CYP4A26P OR5BT1P CTC-312O10.2 RP11-402G3.5
OR5BK1P CTC-250P20.2 RP11-690I21.3 OR7E101P LGALS9DP RP13-210D15.4 OR8T1P PTP4A1P6 OR10AB1P AC009120.3 AC131097.4 AC092835.2 RP11-206L10.8 CTD-2285G11.1 RP11-368M16.7 VENTXP6 BMS1P7 RP11-477J21.2 RP5-937E21.8 AC005779.2 RP11-403I13.9 OR6U2P RP11-131M6.1 AC055876.1 TRIM26BP
HCG22 RP11-508N22.9 NIPA2P1 BMS1P21 RP11-1305N21.3 GRIFIN RP11-727A23.8 RP11-274B21.13 SPATA20P1 OR5BA1P AC073464.7 RP11-834C11.7 BCRP1 CCDC196 OOSP1 RP11-672F9.1 PLGLA FAM74A3 RP11-184J23.2 SPINK7 FXYD6-FXYD2 BP-2171C21.2 PDE4DIPP4 VPS11 IFITM4P
RP11-303G3.6 PFN1P4 RP11-644F5.15 DEFB109A RP11-343C2.7 RP11-645C24.4 OR52V1P RP11-166N6.3 RP11-369J21.13 KRT18P60 RP11-157L3.6 BMS1P3 RP11-340E6.1 RP1-172H20.4 AGAP13P RP5-1173I20.1 GOLGA8M RP3-511B24.5 RP11-506K19.1 RP13-210D15.9 TMED11P ZNF718 AQP2 FAM25A SNRK
REG3G AL365273.1 FAM25BP AC093063.2 ENPP7P4 RP11-403P17.5 RP11-686G8.1 RP11-1277A3.2 CASP1P2 ETDB ANKRD18CP GS1-124K5.8 ACKR5 PGBD4P3 ACSM5P1 IGHE DEFB109D RHOXF1P1 MRPS6P2 RP11-382B18.5 UHRF2P1 RP11-266K4.1 WASHC2FP RP11-23J9.6 UGT2B17
HCG27 RPL23AP51 DPYS RP13-644M16.4 CSPG4P5 EEF1DP7 GPAA1P1 TUBA3E LY6L NUP210P3 RP11-248C1.3 HSD3BP5 ENPP7P7 AC092798.2 AC007875.2 RP11-346J10.2 RP4-614O4.11 RP11-1280N14.3 RP11-346M5.1 HNRNPA1P62 ANKRD62P1 CCL27 DPPA2P4 PLGLB2 RNF186
C14orf180 SUGT1P2 AC090774.2 RP11-106M3.2 FAM91A1 PPP1R2P4 RP11-123K3.4 TSSK1B PFN1P3 RP11-1281K21.2 OR2C3 RP11-402G3.3 RP11-752G15.4 AL450992.6 BPIFB9P RBBP4P2 SEC22B RPSAP41 RPL18P10 RP11-576N17.3 RP11-192N10.2 RP11-74M13.5 ARK2N TPBGL PFN1P8
ADAM20 SPECC1L-ADORA2A RP11-407P15.1 PCBP2P1 RP11-495P10.10 OR56B4 RP3-465N24.5 AC073135.8 CICP6 CLCP1 CTD-2649C14.1 CTB-20D2.1 PGGT1B MYH7 RP11-141C7.2 AC018804.6 IMPA1P1 CYP2G1P LINC02881 UGT2B10 CTD-2562G15.2 RPS21P4 CCND2 AF011889.5 GPR146
MBL3P OR6E1P AC114737.3 BP-2189O9.2 RP11-322N21.2 KRT8P47 DPPA2P3 RP11-702H23.2 NT5C1B RP11-182J1.14 RP11-505K9.4 RNASE2 AC010642.2 HMGN2P35 RP11-15H20.8 CD99P1 ULK4P2 KRTAP5-2 AC006116.20 RP11-697N18.3 CTD-2207L17.1 RP11-795F19.5 TSSK2 RP11-360D2.1 KIZ
RP1-37E16.12 AC018735.1 CYP4F25P AC144568.4 ATF2 ZFP92 CTD-2313N18.7 RP11-440I14.4 AC005041.11 RP11-986G18.3 ZNF101P2 ZNF705A RP4-665N4.4 HMGN2P38 AP4B1 ANKRD20A17P RP11-73B2.6 CADM3 ADAM21 MRPS31P4 NFATC3 RP11-756A22.7 SMURF2P1 RP11-551L14.8 TDH

Transcription factor: CREB1 (cAMP responsive element binding protein 1)
